# RP11-366L5.1

Organism: Homo sapiens
Source: miEAA, NPInter mature

microRNAs (1):
- hsa-miR-106a-3p
